Disease: nevoid basal cell carcinoma syndrome 1
Species: Homo sapiens
Database: Alliance of Genome Resources disease annotations
Description: A nevoid basal cell carcinoma syndrome that has material basis in heterozygous mutation in the PTCH1 gene on chromosome 9q22.
Identifier: DOID:0070365
Synonyms: basal cell nevus syndrome 1; BCNS1
Parent terms: is a autosomal dominant disease; is a nevoid basal cell carcinoma syndrome
Evidence codes: IAGP association of genotype and phenotype

Associated genes (1):
- PTCH1 (patched 1): implicated, IAGP; IAGP PMID:8681379
